Tlr6
Mus musculus, miEAA, miRTarBase mature

microRNAs (8):
mmu-miR-329-3p, mmu-miR-362-3p, mmu-miR-466f-3p, mmu-miR-466q, mmu-miR-467f, mmu-miR-5627-5p, mmu-miR-669c-3p, mmu-miR-7017-5p
